Organism: Homo sapiens
Source: LncTarD

Positively regulated targets (2):
- CLDN11 (claudin 11): Gastric cancer, ceRNA(miR-135b), cell proliferation(-);cell migration(-);cell invasion(-); PMID 32119960
- TP53INP1 (tumor protein p53 inducible nuclear protein 1): Gastric cancer, ceRNA(miR-301a), cell viability(+);cell invasion(+);cell migration(+); PMID 32687182

Regulator (lncRNA or gene): PCAT18 (prostate cancer associated transcript 18)
